Organism: Homo sapiens
Source: DGIdb

Targets (15):
- CDK8 (cyclin dependent kinase 8): DTC
- CBX1 (chromobox 1): DTC
- NFKB1 (nuclear factor kappa B subunit 1): DTC
- CYP1A2 (cytochrome P450 family 1 subfamily A member 2): DTC
- NFE2L2 (NFE2 like bZIP transcription factor 2): DTC
- BRD4 (bromodomain containing 4): inhibitor; GuideToPharmacology
- AKT1 (AKT serine/threonine kinase 1): DTC
- PIK3CB (phosphatidylinositol-4,5-bisphosphate 3-kinase catalytic subunit beta): inhibitor; GuideToPharmacology
- BRD2 (bromodomain containing 2): inhibitor; GuideToPharmacology
- PIK3CG (phosphatidylinositol-4,5-bisphosphate 3-kinase catalytic subunit gamma): inhibitor; GuideToPharmacology
- CYP2D6 (cytochrome P450 family 2 subfamily D member 6 (gene/pseudogene)): DTC
- BRD3 (bromodomain containing 3): inhibitor; GuideToPharmacology
- PIK3CA (phosphatidylinositol-4,5-bisphosphate 3-kinase catalytic subunit alpha): inhibitor; DTC, GuideToPharmacology
- MTOR (mechanistic target of rapamycin kinase): DTC
- PIK3CD (phosphatidylinositol-4,5-bisphosphate 3-kinase catalytic subunit delta): inhibitor; GuideToPharmacology

Compound: LY-294002
